Organism: Homo sapiens
Source: DisGeNET, all sources
Class: Neoplastic Process

Score 0.3 or more (5):
CDKN2A NF1 EED SUZ12 FOXR2

Score 0.1 to 0.3 (1):
TP53

Score below 0.1, mostly text-mined (16):
EGFR AHR CRABP2 CTAG1B EGF FOLH1 IL13RA2 MBP PDGFRB SOX10 SST TLE1 VEGFA SMUG1 CTNNA3 CTAG1A

Disease: Peripheral Nerve Sheath Neoplasm
UMLS: C0751689
